# ceramide catabolic process

Organism: Candida albicans SC5314
Source: Gene Ontology annotations
Aspect: biological process
Evidence codes: IBA biological aspect of ancestor

The chemical reactions and pathways resulting in the breakdown of ceramides, any N-acetylated sphingoid.

Genes annotated directly (1):
- YDC1 (alkaline dihydroceramidase): involved in, IBA

Identifier: GO:0046514
Synonyms: ceramide breakdown; ceramide catabolism; ceramide degradation
Parent terms: is a ceramide metabolic process; is a sphingolipid catabolic process
